Organism: Homo sapiens
Source: DisGeNET, all sources
Class: Disease or Syndrome

Score 0.3 or more (4):
SOD1, VIM, PNPLA6, PRDX3

Score below 0.1, mostly text-mined (19):
SMN2, SMN1, STMN1, SNRPN, SNURF, AR, PLEKHG5, CSTB, DCTN1, ERBB2, DNAJB2, MAPT, TNFRSF25, GAL3ST1, SLC35A1, AGTPBP1, CASZ1, C19orf12, CST12P

Disease: Motor Neuron Disease, Lower
UMLS: C0270764
